# pyrimidine nucleotide biosynthetic process (GO:0006221)

Organism: Homo sapiens
Source: miEAA, GO Annotations indirect mature

microRNAs (58):
hsa-miR-3665, hsa-miR-1227-3p, hsa-miR-4497, hsa-miR-671-5p, hsa-miR-7847-3p, hsa-miR-6880-5p, hsa-miR-455-3p, hsa-miR-20b-5p, hsa-miR-519d-3p, hsa-miR-15b-5p, hsa-miR-4252, hsa-miR-376a-5p, hsa-miR-657, hsa-miR-4695-5p, hsa-miR-6086, hsa-miR-6830-5p, hsa-miR-25-5p, hsa-miR-6499-3p, hsa-miR-767-5p, hsa-miR-92a-3p, hsa-miR-19b-3p, hsa-miR-93-5p, hsa-miR-4266, hsa-miR-6807-5p, hsa-miR-561-5p,
hsa-miR-20a-5p, hsa-miR-30e-5p, hsa-miR-4779, hsa-miR-17-5p, hsa-miR-500a-3p, hsa-miR-658, hsa-miR-3614-5p, hsa-miR-30c-5p, hsa-miR-106b-5p, hsa-miR-92b-3p, hsa-miR-34a-5p, hsa-miR-6134, hsa-miR-6516-5p, hsa-miR-34b-3p, hsa-miR-124-3p, hsa-miR-30b-5p, hsa-miR-30d-5p, hsa-miR-25-3p, hsa-miR-30a-5p, hsa-miR-363-3p, hsa-miR-32-5p, hsa-miR-6851-5p, hsa-miR-1247-3p, hsa-miR-4786-3p, hsa-miR-484,
hsa-let-7b-5p, hsa-miR-7703, hsa-miR-3689d, hsa-miR-377-5p, hsa-miR-6500-3p, hsa-miR-4793-3p, hsa-miR-5700, hsa-miR-367-3p
